Bone U2-OS BTO:0001938 TCL BioRep3 heavy
Homo sapiens, Enrichr library ProteomicsDB 2020

Set type: proteins with high abundance in a cell line or tissue by mass spectrometry
Resource: https://www.proteomicsdb.org/

Genes (119):
MAGEC1, MRPL51, RPS11, BCOR, SFN, WWP1, TYMS, RPL38, SENP6, TPM3, IL18, PHF12, RPS21, PLEC, LATS1, CCT6A, RPL15, SLIRP, RPL22L1, CBFA2T2, C6orf120, FKBP4, SREBF2, EPB41L3, ADAT1,
H1-1, STARD13, CHD7, POLR2M, BARD1, RPL23A, PHF21A, AHDC1, ARHGAP39, COX20, RPS25, YAF2, ZBTB2, BRCA2, RPS18, CALB2, FBXO11, TNRC6C, RPL10, LYST, RSBN1, H1-0, MAGOHB, FCER1G, RAD54B,
RPS13, RPL18, KDELR2, TBX3, POLI, CSPP1, ATG12, TUSC2, TRERF1, GTF2IRD1, CASZ1, RPS15A, KDM6A, MANSC1, FOSL2, RPL34, RPL17, RPL18A, KATNAL2, GZF1, RPL21, KRT79, VCP, TUSC3, RGL2,
RPS20, EPC1, POLR2K, RPS23, DHRS2, SNX14, RPS19, H4C9, HNRNPA2B1, MAGEA1, TNRC18, PSMB6, USP40, TTC21B, RPL7, RPL13, CKS2, NOTCH3, HSPE1, RPL35, CROCC, RPL8, PRR14L, NDEL1, EVI5,
VIM, NME2, RPS14, RPL27, RELL1, H1-2, LMTK2, TPCN1, ITGB8, RPL10A, RPL13A, TCHP, FLNC, EIF4B, FAAP100, RPL31, PLXNA2, REST, SIK2
